Organism: Mus musculus
Source: miEAA, miRTarBase mature

microRNAs (13):
- mmu-miR-432
- mmu-miR-129-2-3p
- mmu-miR-3110-5p
- mmu-miR-5127
- mmu-miR-3085-3p
- mmu-miR-150-5p
- mmu-miR-5125
- mmu-miR-3470a
- mmu-miR-1897-5p
- mmu-miR-470-5p
- mmu-miR-3064-5p
- mmu-miR-129-1-3p
- mmu-miR-129-5p

microRNA set: Mrpl19
